GO term: negative regulation of cell-substrate adhesion
Species: Mus musculus
Database: Gene Ontology annotations
Description: Any process that decreases the frequency, rate or extent of cell-substrate adhesion. Cell-substrate adhesion is the attachment of a cell to the underlying substrate via adhesion molecules.
Identifier: GO:0010812
Parent terms: is a negative regulation of cell adhesion; is a regulation of cell-substrate adhesion
Regulates: negatively regulates cell-substrate adhesion
Child terms with annotated genes: negative regulation of cell-matrix adhesion (43); negative regulation of substrate adhesion-dependent cell spreading (14)
Aspect: biological process
Evidence codes: IDA direct assay; IEA electronic annotation; IMP mutant phenotype; ISO sequence orthology; ISS sequence or structural similarity

Genes annotated directly (13):
- Wnt1 (WNT family member 1): involved in, IEA; ISO
- Col1a1 (collagen, type I, alpha 1): acts upstream of or within, IDA PMID:17018525
- Notch1 (notch 1): involved in, IEA; ISO
- Dmtn (dematin actin binding protein): involved in, IMP PMID:18505823
- Spock1 (sparc/osteonectin, cwcv and kazal-like domains proteoglycan 1): involved in, ISS; ISO
- Tbcd (tubulin-specific chaperone d): involved in, ISS
- Angpt2 (angiopoietin 2): acts upstream of or within, IDA PMID:9846489
- Fzd4 (frizzled class receptor 4): involved in, IMP PMID:18156211; IEA; ISO
- Fzd7 (frizzled class receptor 7): involved in, IMP PMID:18156211; ISO
- Coro2b (coronin, actin binding protein, 2B): acts upstream of or within, ISO (occurs in podocyte) PMID:29162887
- Rhoa (ras homolog family member A): involved in, IMP (occurs in microglial cell; has input Itgb2; has input amyloid-beta polypeptide 42) PMID:18981818
- Muc21 (mucin 21): acts upstream of or within, IDA PMID:20388707
- Ptpn1 (protein tyrosine phosphatase, non-receptor type 1): involved in, ISO; IEA

Genes annotated directly: involved in, ISO (6):
- Gcnt2 (glucosaminyl (N-acetyl) transferase 2)
- Lgals1 (lectin, galactose binding, soluble 1)
- Lrp1 (low density lipoprotein receptor-related protein 1)
- Men1 (multiple endocrine neoplasia 1)
- Plg (plasminogen)
- Ptprz1 (protein tyrosine phosphatase receptor type Z, polypeptide 1)

Further genes annotated to more specific terms (50):
Acer2 Nexmif Fam107a Hoxa7 Enpp2 Itgb1bp1 Sema3e Arhgap6 Pik3r1 Ajap1 Bcar1 Gdpd2 Mmp14 Coro1c Cul5 Cask Spry4 Mmp12 Rab40c Postn Dlc1 Efna5 Plet1 Kank1 Jag1
Meltf Bcl6 Clasp2 Fbln1 Actn4 Phldb2 Capn2 Dusp22 Rnf7l Thbs1 Nf1 Src Pten Ap1ar Cdkn2a Adam15 Acvrl1 Muc4 Rcc2 Tacstd2 Rasa1 Rnf7 Apod Serpine1 Myoc
